protein phosphatase 2A binding
Homo sapiens, Harmonizome dataset GO Molecular Function Annotations 2025

Interacting selectively and non-covalently with the enzyme protein phosphatase 2A. (Gene Ontology, GO_0051721)

Link: http://amigo.geneontology.org/amigo/term/GO:0051721
Set type: molecular function
Association: gene-molecular function associations from curated gene annotations
Measurement: association by literature curation

Genes (25):
- PTPRA (protein tyrosine phosphatase receptor type A)
- MASTL (microtubule associated serine/threonine kinase like)
- SMG7 (SMG7 nonsense mediated mRNA decay factor)
- ANKLE2 (ankyrin repeat and LEM domain containing 2)
- GNA12 (G protein subunit alpha 12)
- DAB2IP (DAB2 interacting protein)
- STRN (striatin)
- MFHAS1 (multifunctional ROCO family signaling regulator 1)
- SPHK1 (sphingosine kinase 1)
- STRN4 (striatin 4)
- IGBP1 (immunoglobulin binding protein 1)
- ARPP19 (cAMP regulated phosphoprotein 19)
- PPME1 (protein phosphatase methylesterase 1)
- PABIR1 (PP2A Aalpha (PPP2R1A) and B55A (PPP2R2A) interacting phosphatase regulator 1)
- MAPT (microtubule associated protein tau)
- SMG5 (SMG5 nonsense mediated mRNA decay factor)
- TP53 (tumor protein p53)
- ENSA (endosulfine alpha)
- ADCY8 (adenylate cyclase 8)
- CTTNBP2NL (CTTNBP2 N-terminal like)
- FOXO1 (forkhead box O1)
- BOD1 (biorientation of chromosomes in cell division 1)
- IGBP1C (IGBP1 family member C)
- STRN3 (striatin 3)
- GRIN3A (glutamate ionotropic receptor NMDA type subunit 3A)
